# abnormal muscle fiber morphology

Organism: Mus musculus
Source: Mouse Genome Informatics, Mammalian Phenotype annotations of single-gene genotypes
Further genes annotated only to more specific terms: 383

any structural anomaly of the muscle fibers, the cylindrical multinucleated muscle cells that contract when stimulated

Genes whose perturbation gives this phenotype (39):
- Klhl31 (kelch-like 31): Klhl31<em1Eno>/Klhl31<em1Eno> PMID:28872460
- Ryr1 (ryanodine receptor 1, skeletal muscle): Ryr1<tm1.1Dhm>/Ryr1<+> PMID:19959667; Ryr1<em1Zor>/Ryr1<em2Zor> PMID:32242214
- Serac1 (serine active site containing 1): Serac1<em1Bcgen>/Serac1<em1Bcgen> PMID:35235340
- Col15a1 (collagen, type XV, alpha 1): Col15a1<tm1Pih>/Col15a1<tm1Pih> PMID:11158616
- Mirc6: Mirc6<tm1.1Mzhu>/Mirc6<+> PMID:26487685
- Gaa (glucosidase, alpha, acid): Gaa<tm1Rabn>/Gaa<tm1Rabn> PMID:9668092
- Scn4a (sodium channel, voltage-gated, type IV, alpha): Scn4a<tm1.1Cann>/Scn4a<tm1.1Cann> PMID:21881211; Scn4a<m1Aaa>/Scn4a<+> PMID:25348630
- pma (peroneal muscular atrophy): pma/pma PMID:3948960
- mt-Tl1 (tRNA leucine 1, mitochondrial): mt-Tl1<m1Jiha> PMID:35998911
- Mpo (myeloperoxidase): Mpo<tm1Lus>/Mpo<tm1Lus> PMID:15790660
- Sod1 (superoxide dismutase 1, soluble): Sod1<m1H>/Sod1<m1H> PMID:25468678
- Samd4 (sterile alpha motif domain containing 4): Samd4<m1Btlr>/Samd4<m1Btlr> PMID:24799716
- Cav3 (caveolin 3): Cav3<tm1Ncnp>/Cav3<tm1Ncnp> PMID:19535499
- Synm (synemin, intermediate filament protein): Synm<tm1.1(KOMP)Vlcg>/Synm<tm1.1(KOMP)Vlcg> PMID:25567810
- Ep300 (E1A binding protein p300): Ep300<tm1Reck>/Ep300<+> PMID:14517256
- Cd47 (CD47 antigen (Rh-related antigen, integrin-associated signal transducer)): Cd47<tm1Fpl>/Cd47<tm1Fpl> PMID:18787106
- Opa1 (OPA1, mitochondrial dynamin like GTPase): Opa1<tm1.1Geno>/Opa1<+> PMID:23250881
- Flnc (filamin C, gamma): Flnc<tm1.1Rsdf>/Flnc<+> PMID:26472074
- Stub1 (STIP1 homology and U-Box containing protein 1): Stub1<tm1Cpat>/Stub1<tm1Cpat> PMID:28593200
- Sgca (sarcoglycan, alpha (dystrophin-associated glycoprotein)): Sgca<tm1Kcam>/Sgca<tm1Kcam> PMID:9744877; Sgca<tm2Kcam>/Sgca<tm2Kcam> PMID:18252746
- Acta1 (actin alpha 1, skeletal muscle): Acta1<tm1Hrd>/Acta1<+> PMID:22067542
- Mapk14 (mitogen-activated protein kinase 14): Mapk14<tm1.1Lex>/Mapk14<tm1.1Lex> PMID:17304211
- Nog (noggin): Nog<tm1Amc>/Nog<tm1Amc> PMID:16598734
- Six1 (sine oculis-related homeobox 1): Six1<tm1Mair>/Six1<tm1Mair> PMID:12668636
- Thbs1 (thrombospondin 1): Thbs1<tm1Hyn>/Thbs1<tm1Hyn> PMID:18787106
- Neb (nebulin): Neb<tm1(cre)Chen>/Neb<tm1(cre)Chen> PMID:16769824; Neb<m1Anu>/Neb<m2Anu> PMID:32066503
- Psap (prosaposin): Psap<tm1Suz>/Psap<tm1Suz> PMID:9678511
- Hspb8 (heat shock protein family B (small) member 8): Hspb8<tm1Vti>/Hspb8<+> PMID:28780615
- Myo18a (myosin XVIIIA): Myo18a<tm1b(KOMP)Wtsi>/Myo18a<tm1b(KOMP)Wtsi> PMID:30737279
- Tnnt1 (troponin T1, skeletal, slow): Tnnt1<tm1Jin>/Tnnt1<tm1Jin> PMID:24445317; Tnnt1<tm1.2Jin>/Tnnt1<tm1.2Jin> PMID:24445317
- Col6a3 (collagen, type VI, alpha 3): Col6a3<tm2.1Chu>/Col6a3<tm2.1Chu> PMID:24563484; Col6a3<tm2.1Chu>/Col6a3<+> PMID:24563484
- Slc6a6 (solute carrier family 6 (neurotransmitter transporter, taurine), member 6): Slc6a6<tm1Jaz>/Slc6a6<tm1Jaz> PMID:18407290
- Syne1 (spectrin repeat containing, nuclear envelope 1): Syne1<tm1Rexu>/Syne1<tm1Rexu> PMID:17267447
- Cisd2 (CDGSH iron sulfur domain 2): Cisd2<tm1Tfts>/Cisd2<tm1Tfts> PMID:19451219
- scrny: scrny/scrny
- Cacna1s (calcium channel, voltage-dependent, L type, alpha 1S subunit): Cacna1s<mdg>/Cacna1s<mdg> PMID:6692971
- Chkb (choline kinase beta): Chkb<rmd>/Chkb<rmd> PMID:16371353
- Epg5 (ectopic P-granules 5 autophagy tethering factor): Epg5<tm1Ygz>/Epg5<tm1Ygz> PMID:23479740
- Barx2 (BarH-like homeobox 2): Barx2<tm1Rsd>/Barx2<tm1Rsd> PMID:22076929

Identifier: MP:0004087
Synonyms: abnormal muscle fibre morphology
Parent terms: is a abnormal muscle morphology
Child terms with annotated genes: abnormal myocardial fiber morphology (188); abnormal skeletal muscle fiber morphology (218); abnormal sarcomere morphology (78); abnormal sarcolemma morphology (14); abnormal muscle fiber mitochondrial morphology (38); abnormal sarcoplasm morphology (24)
